Transcription factor: ESR1 (estrogen receptor 1) (part 2 of 2)
Species: Homo sapiens
Database: TFLink, small-scale evidence

Targets, continued:
- CAD (carbamoyl-phosphate synthetase 2, aspartate transcarbamylase, and dihydroorotase): chromatin immunoprecipitation assay, electrophoretic mobility shift assay, inferred by curator [GTRD, HTRI, ReMap, TRED]; PMID 29126285, 12746293, 27924024, 17202159, 22900683
- CEBPB: chromatin immunoprecipitation array, chromatin immunoprecipitation assay, inferred by curator [GTRD, HTRI, PAZAR, ReMap, TRRUST]; PMID 29126285, 19652226, 18971253, 27924024, 18414489, 29087512 and 1 more
- F12: chromatin immunoprecipitation assay, inferred by curator [GTRD, TRED, TRRUST]; PMID 9794469, 17202159, 29087512, 27924024
- AMH: chromatin immunoprecipitation assay, inferred by curator [GTRD, ReMap, TRRUST]; PMID 29126285, 29087512, 13678390, 27924024
- CDKN1B: chromatin immunoprecipitation assay, inferred by curator [GTRD, HTRI, PAZAR, ReMap, TRRUST]; PMID 29126285, 21878914, 18971253, 27924024, 17681750, 29087512 and 1 more
- TIMP4: chromatin immunoprecipitation assay, inferred by curator [GTRD, TRED]; PMID 27924024, 17202159
- RET: chromatin immunoprecipitation assay, inferred by curator [GTRD, HTRI, PAZAR, ReMap, TRRUST]; PMID 21737465, 29126285, 21878914, 18971253, 27924024, 29087512 and 2 more
- ZNF398: chromatin immunoprecipitation assay, inferred by curator [GTRD, ReMap, TRED]; PMID 29126285, 27924024, 17202159
- CDC25A: chromatin immunoprecipitation assay, inferred by curator [GTRD, ReMap, TFactS_via_DoRothea]; PMID 22761861, 16598773, 29126285, 27924024
- NQO1: chromatin immunoprecipitation assay, inferred by curator [GTRD, PAZAR, ReMap, TRRUST]; PMID 29126285, 18971253, 27924024, 29087512, 20623181
- TNFRSF11B: chromatin immunoprecipitation assay, inferred by curator [GTRD, ReMap, TRED]; PMID 29126285, 27924024, 17202159
- CAPN2: chromatin immunoprecipitation assay, inferred by curator [GTRD, HTRI, PAZAR, ReMap]; PMID 29126285, 18971253, 27924024, 19376833, 22900683
- YWHAQ: chromatin immunoprecipitation assay, inferred by curator [GTRD, PAZAR, ReMap, TRRUST]; PMID 29126285, 22329840, 18971253, 27924024, 29087512
- UGT2B15: chromatin immunoprecipitation assay, inferred by curator [GTRD, IntAct_via_DoRothEA, ReMap, TRRUST]; PMID 29126285, 24234451, 19487245, 27924024, 29087512
- NOS3: chromatin immunoprecipitation assay, inferred by curator [GTRD, TRED]; PMID 27924024, 17202159
- PELP1: chromatin immunoprecipitation assay, inferred by curator [GTRD, HTRI, TRED, TRRUST]; PMID 21878914, 15087130, 27924024, 17202159, 29087512, 22900683
- MYB: chromatin immunoprecipitation array, chromatin immunoprecipitation assay, inferred by curator [GTRD, HTRI, ReMap, TRED]; PMID 29126285, 21878914, 27924024, 18414489, 17202159, 22900683
- CCNA2: chromatin immunoprecipitation assay, inferred by curator [GTRD, ReMap, TRRUST]; PMID 29087512, 29126285, 27924024, 17681750
- SOCS2: chromatin immunoprecipitation assay, inferred by curator [GTRD, HTRI, ReMap, TRED]; PMID 29126285, 21878914, 27924024, 17202159, 22900683
- POFUT1: chromatin immunoprecipitation assay, inferred by curator [GTRD, HTRI, PAZAR, ReMap]; PMID 29126285, 18971253, 27924024, 20034404, 22900683
- SERPINB9: chromatin immunoprecipitation assay, electrophoretic mobility shift assay, inferred by curator [GTRD, HTRI, PAZAR, ReMap, TRED, TRRUST]; PMID 14617632, 29126285, 11682627, 18971253, 27924024, 17202159 and 2 more
- HOXA10: chromatin immunoprecipitation assay, electrophoretic mobility shift assay, inferred by curator [GTRD, HTRI, TRED]; PMID 17202159, 27924024, 22900683, 17311863
- AVP: chromatin immunoprecipitation assay, inferred by curator [GTRD, PAZAR, TRED, TRRUST]; PMID 11089536, 18971253, 27924024, 17202159, 29087512
- TRIM16: chromatin immunoprecipitation assay, inferred by curator [GTRD, HTRI, PAZAR]; PMID 21878914, 18971253, 27924024, 20034404, 22900683
- CDK4: chromatin immunoprecipitation assay, inferred by curator [GTRD, ReMap, TRRUST]; PMID 22179484, 29087512, 29126285, 27924024
- CLDN4: chromatin immunoprecipitation assay, inferred by curator [GTRD, HTRI, PAZAR, ReMap]; PMID 29126285, 18971253, 27924024, 20034404, 22900683
- MDM2: chromatin immunoprecipitation assay, inferred by curator [GTRD, ReMap, TRED, TRRUST]; PMID 29126285, 12897156, 27924024, 17202159, 29087512
- B4GALNT2: chromatin immunoprecipitation assay, inferred by curator [GTRD, ReMap, TRED]; PMID 29126285, 27924024, 17202159
- SRC: chromatin immunoprecipitation assay, inferred by curator [GTRD, ReMap, TRED]; PMID 29126285, 27924024, 17202159
- SPATA2: chromatin immunoprecipitation assay, inferred by curator [GTRD, HTRI, PAZAR, ReMap]; PMID 29126285, 18971253, 27924024, 20034404, 22900683
- NRF1: chromatin immunoprecipitation assay, inferred by curator [GTRD, HTRI, ReMap, TRRUST]; PMID 29126285, 18048642, 27924024, 21486948, 29087512, 22900683
- TNIP1: chromatin immunoprecipitation assay, inferred by curator [GTRD, IntAct_via_DoRothEA, PAZAR, ReMap]; PMID 29126285, 24234451, 25303530, 18971253, 27924024
- GSG1: chromatin immunoprecipitation assay, inferred by curator [GTRD, IntAct_via_DoRothEA]; PMID 24234451, 27924024, 26153859
- SERPINE1: chromatin immunoprecipitation assay, inferred by curator [GTRD, PAZAR, ReMap, TRED, TRRUST]; PMID 29126285, 18971253, 27924024, 17202159, 29087512, 15217907
- REXO4: chromatin immunoprecipitation assay, inferred by curator [GTRD, ReMap, TRED]; PMID 29126285, 27924024, 17202159
- MB: chromatin immunoprecipitation assay, inferred by curator [GTRD, HTRI, PAZAR]; PMID 27924024, 18971253, 20034404, 22900683
- PTPRG (protein tyrosine phosphatase receptor type G): chromatin immunoprecipitation array, chromatin immunoprecipitation assay, inferred by curator [GTRD, HTRI, ReMap, TRED]; PMID 29126285, 27924024, 18414489, 17202159, 22900683
- ZMYND8: chromatin immunoprecipitation array, chromatin immunoprecipitation assay, inferred by curator [GTRD, HTRI, IntAct_via_DoRothEA, PAZAR, ReMap]; PMID 29126285, 24234451, 21878914, 26153859, 18971253, 27924024 and 2 more
- NCOA2: chromatin immunoprecipitation assay, inferred by curator [GTRD, HTRI, ReMap, TRED]; PMID 29126285, 21878914, 27924024, 17202159, 22900683
- GRIN2D: chromatin immunoprecipitation assay, inferred by curator [GTRD, ReMap, TRED]; PMID 29126285, 27924024, 17202159
- NR5A2 (nuclear receptor subfamily 5 group A member 2): chromatin immunoprecipitation assay, inferred by curator [GTRD, HTRI, PAZAR, ReMap, TRRUST]; PMID 29126285, 16091743, 18971253, 19376833, 27924024, 29087512 and 1 more
- NOS2: chromatin immunoprecipitation assay, inferred by curator [GTRD, ReMap, TRED]; PMID 29126285, 27924024, 17202159
- TGFA: chromatin immunoprecipitation array, chromatin immunoprecipitation assay, electrophoretic mobility shift assay, inferred by curator [GTRD, HTRI, PAZAR, ReMap, TRED, TRRUST]; PMID 29126285, 21878914, 11517191, 18971253, 27924024, 18414489 and 4 more
- ITGA2: chromatin immunoprecipitation array, chromatin immunoprecipitation assay, inferred by curator [GTRD, HTRI, ReMap, TRED]; PMID 29126285, 27924024, 18414489, 17202159, 22900683
- ANGPTL4: chromatin immunoprecipitation assay, inferred by curator [GTRD, HTRI, ReMap, TRED]; PMID 29126285, 21878914, 27924024, 17202159, 22900683
- CYP27B1: chromatin immunoprecipitation assay, inferred by curator [GTRD, HTRI, TRED]; PMID 17202159, 27924024, 22900683, 21878914
- IGF1 (insulin like growth factor 1): chromatin immunoprecipitation assay, inferred by curator [GTRD, ReMap, TRED]; PMID 29126285, 27924024, 17202159
- CCT6B: chromatin immunoprecipitation assay, inferred by curator [GTRD, HTRI, PAZAR, ReMap]; PMID 29126285, 18971253, 27924024, 20034404, 22900683
- HSPB1: chromatin immunoprecipitation assay, inferred by curator [GTRD, PAZAR, ReMap, TRED, TRRUST]; PMID 29126285, 18971253, 29087512, 27924024, 17202159, 10960840
- PTMA: chromatin immunoprecipitation assay, inferred by curator [GTRD, PAZAR, ReMap, TRED, TRRUST]; PMID 29126285, 18971253, 27924024, 17202159, 29087512, 12149645
- SHC1: chromatin immunoprecipitation assay, inferred by curator [GTRD, ReMap, TRED]; PMID 29126285, 27924024, 17202159
- IFNAR1: chromatin immunoprecipitation assay, inferred by curator [GTRD, ReMap, TRED]; PMID 29126285, 27924024, 17202159
- GADD45G: chromatin immunoprecipitation assay, inferred by curator [GTRD, HTRI, ReMap, TRED]; PMID 29126285, 21878914, 27924024, 17202159, 22900683
- PPARG: chromatin immunoprecipitation assay, inferred by curator [GTRD, HTRI, TRED]; PMID 17202159, 27924024, 22900683, 21878914
- NCOR1: chromatin immunoprecipitation assay, inferred by curator [GTRD, ReMap, TRED]; PMID 29126285, 27924024, 17202159
- NR0B2: chromatin immunoprecipitation assay, inferred by curator [GTRD, ReMap, TRED]; PMID 29126285, 27924024, 17202159
- JAK2: chromatin immunoprecipitation assay, inferred by curator [GTRD, ReMap, TRRUST]; PMID 29087512, 29126285, 27924024, 19876927
- TAC3 (tachykinin precursor 3): chromatin immunoprecipitation assay, inferred by curator [GTRD, ReMap, TRED, TRRUST]; PMID 29126285, 14592957, 27924024, 17202159, 29087512
- CCND1: chromatin immunoprecipitation array, chromatin immunoprecipitation assay, inferred by curator [GTRD, HTRI, IntAct_via_DoRothEA, KEGG_via_DoRothEA, PAZAR, ReMap, TFe_via_DoRothEA, TRED, TRRUST]; PMID 17202159, 22892083, 12554765, 22458515, 24234451, 27899662 and 10 more
- TERT: chromatin immunoprecipitation assay, electrophoretic mobility shift assay, inferred by curator [GTRD, HTRI, PAZAR, ReMap, TRED, TRRUST]; PMID 18754863, 29126285, 12122114, 18971253, 27924024, 16690106 and 4 more
- CXCL12: chromatin immunoprecipitation assay, inferred by curator [GTRD, PAZAR, ReMap, TRED, TRRUST]; PMID 29126285, 18971253, 27924024, 17202159, 29087512, 18563714
- CD86: chromatin immunoprecipitation assay, inferred by curator [GTRD, HTRI, PAZAR]; PMID 27924024, 18971253, 20034404, 22900683
- LGALS8 (galectin 8): chromatin immunoprecipitation assay, inferred by curator [GTRD, HTRI, PAZAR, ReMap]; PMID 29126285, 18971253, 27924024, 20034404, 22900683
- ESRRA: chromatin immunoprecipitation assay, inferred by curator [GTRD, PAZAR, ReMap, TRED, TRRUST]; PMID 29126285, 18971253, 29087512, 27924024, 17202159, 12960079
- MMP26: chromatin immunoprecipitation assay, inferred by curator [GTRD, TRED]; PMID 27924024, 17202159
- NT5E: chromatin immunoprecipitation assay, inferred by curator [GTRD, TRED]; PMID 27924024, 17202159
- AKT1 (AKT serine/threonine kinase 1): chromatin immunoprecipitation assay, inferred by curator [GTRD, ReMap, TRED]; PMID 29126285, 27924024, 17202159
- BLM: chromatin immunoprecipitation assay, inferred by curator [GTRD, PAZAR, ReMap, TRRUST]; PMID 29126285, 17268063, 18971253, 27924024, 29087512
- CDH1: chromatin immunoprecipitation assay, inferred by curator [GTRD, HTRI, PAZAR, ReMap, TRED, TRRUST]; PMID 14500345, 29126285, 21878914, 17893710, 18971253, 27924024 and 3 more
- NBPF4: chromatin immunoprecipitation assay, inferred by curator [HTRI, PAZAR]; PMID 22900683, 18971253, 19376833
- RUNX2: chromatin immunoprecipitation assay, inferred by curator [GTRD, PAZAR, TRED, TRRUST]; PMID 17350616, 18971253, 27924024, 17202159, 29087512, 11604227
- GREB1: chromatin immunoprecipitation array, chromatin immunoprecipitation assay, inferred by curator [GTRD, HTRI, IntAct_via_DoRothEA, PAZAR, ReMap, TFe_via_DoRothEA, TRRUST]; PMID 21984905, 29126285, 22458515, 21878914, 24234451, 25303530 and 6 more
- TFAP2C: chromatin immunoprecipitation array, chromatin immunoprecipitation assay, inferred by curator [GTRD, HTRI, PAZAR, ReMap, TRED]; PMID 19458056, 29126285, 11278455, 7891714, 20034404, 18971253 and 6 more
- EGFR: chromatin immunoprecipitation assay, inferred by curator [GTRD, PAZAR, ReMap, TRED, TRRUST]; PMID 29126285, 18971253, 27924024, 17202159, 29087512, 12421825
- CTNNB1: chromatin immunoprecipitation assay, inferred by curator [GTRD, PAZAR, TRRUST]; PMID 18971253, 29087512, 16628468, 27924024
- CHAT: chromatin immunoprecipitation assay, inferred by curator [GTRD, PAZAR, ReMap, TRRUST]; PMID 29126285, 18971253, 27924024, 10037443, 29087512
- BRCA1: chromatin immunoprecipitation assay, inferred by curator [GTRD, ReMap, TRRUST]; PMID 29087512, 29126285, 27924024, 11782371
- FOS: chromatin immunoprecipitation array, chromatin immunoprecipitation assay, inferred by curator [GTRD, HTRI, PAZAR, ReMap, TRED, TRRUST]; PMID 29126285, 21878914, 18971253, 27924024, 18414489, 10037443 and 3 more
- UBE2L3: chromatin immunoprecipitation assay, inferred by curator [GTRD, TRED]; PMID 27924024, 17202159
- NOTCH2NLA: chromatin immunoprecipitation assay, inferred by curator [GTRD, HTRI, PAZAR]; PMID 27924024, 22900683, 18971253, 19376833
- ZEB1: chromatin immunoprecipitation assay, inferred by curator [GTRD, ReMap, TRRUST]; PMID 29087512, 29126285, 27924024, 22391641
- GADD45A: chromatin immunoprecipitation assay, inferred by curator [GTRD, TRED]; PMID 27924024, 17202159
- CYP1B1 (cytochrome P450 family 1 subfamily B member 1): chromatin immunoprecipitation array, chromatin immunoprecipitation assay, inferred by curator [GTRD, HTRI, TRED, TRRUST]; PMID 15126349, 27924024, 18414489, 17202159, 29087512, 22900683
- PLAC1: chromatin immunoprecipitation assay, inferred by curator [GTRD, HTRI, PAZAR, TRRUST]; PMID 19652226, 21878914, 18971253, 27924024, 24304549, 29087512 and 1 more
- AKT2: chromatin immunoprecipitation assay, inferred by curator [GTRD, ReMap, TRED]; PMID 29126285, 27924024, 17202159
- OXT: chromatin immunoprecipitation assay, inferred by curator [GTRD, PAZAR, ReMap, TFactS_via_DoRothea, TRED, TRRUST]; PMID 10411324, 15842231, 29126285, 22761861, 18971253, 27924024 and 2 more
- FLT1: chromatin immunoprecipitation assay, inferred by curator [GTRD, ReMap, TRRUST]; PMID 27924024, 29087512, 29126285, 17242190
- TF: chromatin immunoprecipitation assay, electrophoretic mobility shift assay, inferred by curator [GTRD, HTRI, ReMap]; PMID 27924024, 29126285, 22900683, 12459033
- SELE: chromatin immunoprecipitation assay, inferred by curator [GTRD, ReMap, TRED]; PMID 29126285, 27924024, 17202159
- DFFB: chromatin immunoprecipitation assay, inferred by curator [GTRD, ReMap, TRED]; PMID 29126285, 27924024, 17202159
- SMARCA2: chromatin immunoprecipitation assay, inferred by curator [GTRD, TRED]; PMID 27924024, 17202159
- C3 (complement C3): chromatin immunoprecipitation assay, inferred by curator [GTRD, ReMap, TRED]; PMID 29126285, 27924024, 17202159
- FOSL1: chromatin immunoprecipitation assay, inferred by curator [GTRD, HTRI, PAZAR, ReMap]; PMID 29126285, 18971253, 27924024, 20034404, 22900683
- VEGFA (vascular endothelial growth factor A): chromatin immunoprecipitation assay, electrophoretic mobility shift assay, inferred by curator [GTRD, HTRI, PAZAR, ReMap, TRRUST]; PMID 29126285, 10995484, 14647449, 18971253, 19398483, 27924024 and 2 more
- BTG2: chromatin immunoprecipitation assay, inferred by curator [GTRD, HTRI, ReMap, TRRUST]; PMID 29126285, 21878914, 27924024, 29087512, 22900683, 19117054
- KDR: chromatin immunoprecipitation assay, electrophoretic mobility shift assay, inferred by curator [GTRD, HTRI, PAZAR, ReMap, TRRUST]; PMID 29126285, 18971253, 29087512, 27924024, 16574784, 22900683
- CXCL8: chromatin immunoprecipitation assay, inferred by curator [GTRD, ReMap, TRED]; PMID 29126285, 27924024, 17202159
